# GOMF_NEUROPEPTIDE_RECEPTOR_ACTIVITY

Organism: Homo sapiens
Source: MSigDB 2026.2.Hs, GO molecular function

neuropeptide receptor activity

Members (57):
BRS3, CCKBR, CYSLTR1, CYSLTR2, GAL, GALR1, GALR2, GALR3, GPR139, GPR143, GPR171, GPR37, GPR83, GRPR, HCRTR2, KISS1R, MC1R, MC2R, MC3R, MC4R, MC5R, MCHR1, MCHR2, NMBR, NMUR1,
NMUR2, NPBWR1, NPBWR2, NPFFR1, NPFFR2, NPSR1, NPY1R, NPY2R, NPY4R, NPY4R2, NPY5R, NPY6RP, NTSR1, NTSR2, OPRM1, PRLHR, PROKR1, PROKR2, QRFPR, RXFP3, RXFP4, SORCS1, SORCS2, SORCS3, SSTR1,
SSTR2, SSTR3, SSTR4, SSTR5, TACR1, TACR2, TACR3

Exact source: GO:0008188
